Gene list: PMC8008633-12943 2021 1349 MOESM1 ESM.docx-0-Both Up-Regulated In exRNA And Tissue 1
Species: Homo sapiens
Database: Enrichr library Rummagene signatures
Study: PMC8008633
Set type: gene sets mined from supplementary tables of open-access papers
Resource: https://rummagene.com/

Labelled up (142):
FAM186A, TRABD2B, TSR2, SERPINB9, USP9Y, SEMA3A, WFDC1, DYSF, VASP, PTRH2, AKAP6, MYL6, TCAF1, SLC9A2, RGS10, GPRC5B, SHROOM4, TTLL12, USP17L29, USP17L8, ZCCHC3, OR2B6, AMER2, PMPCA, PARP4,
TIGD2, DST, USP17L19, NTRK3, USP17L12, PLEKHA2, LDHB, KNOP1, CEBPD, USP17L10, IL17RD, DNAJC10, MAPKAPK5, MYO18A, PRKD3, TAF4B, DPYD, USP17L6P, PLA2G12A, ZDHHC21, TECPR2, HK2, LRATD2, SLC1A2, CHDH,
ITGA1, USP17L26, ACSS3, GNG2, ZNF605, TLR3, USP17L27, FZD4, KIF1B, HSPA12A, UQCRH, DCBLD2, TLE5, ATP1B2, WASL, PDLIM5, EIF5AL1, MECP2, ANKRD27, PRRC1, AR, MAVS, USP17L20, NEURL1, RHOF,
USP17L13, ZFHX4, ID2, USP17L2, FOXF1, USP17L15, RIMKLA, USP17L21, USP17L18, NACAD, STOM, AKR1C3, USP17L17, RBFOX2, RNF157, PTPN14, USP17L4, UQCRHL, USP17L7, DCBLD1, AKR1C1, H2BC5, USP17L3, RGCC, AKR1C4,
DNAJB7, AMOTL1, USP17L22, USP17L28, FERMT1, GRIK4, TMEM200C, ATP1A4, SERPINB1, AKR1C2, EIF5A, AGO3, GORASP2, DCC, ANKRD12, PKD2, USP17L5, USP17L11, USP17L25, CSRNP2, EIF2D, SEC31A, USP17L1, USP17L30, GALNT7,
USP17L24, RARS1, GRK5, SMOC1, EIF2S2, SHROOM3, AKR1B1, RPL6, FREM2, TOMM5, ONECUT2, NAP1L5, INTS6, PEAK1, BRI3, PCIF1, EHD3
